# RGPD5

Organism: Homo sapiens
Source: Enrichr library BioPlex 2017
Set type: proteins that physically interact with the named protein or belong to its complex
Resource: http://bioplex.hms.harvard.edu/

Genes (26):
ABI2, AKIRIN2, B2M, CCDC136, COMTD1, CPNE4, ESRP1, EXOC3, KPNA2, MIA2, NCAPH2, NEMP1, NR2E1, NXF1, NXF2, ODAD3, PSMC5, RAN, RCC1, SIRT6, TIMCC, TRAF3IP3, TSKS, TSNAX, UCHL5,
VPS28
